spindle organization (GO:0007051)
Mus musculus, miEAA, GO Annotations indirect mature

microRNAs (46):
mmu-miR-1195, mmu-miR-804, mmu-miR-129-1-3p, mmu-miR-15a-5p, mmu-miR-298-5p, mmu-miR-362-3p, mmu-miR-1946a, mmu-miR-449a-5p, mmu-miR-3089-5p, mmu-miR-706, mmu-miR-3110-5p, mmu-miR-546, mmu-miR-709, mmu-miR-5101, mmu-miR-129-5p, mmu-miR-467f, mmu-miR-466f-3p, mmu-miR-34b-5p, mmu-miR-1946b, mmu-miR-190a-5p, mmu-miR-139-5p, mmu-miR-204-5p, mmu-let-7b-5p, mmu-miR-5125, mmu-miR-211-5p,
mmu-miR-329-3p, mmu-miR-449c-5p, mmu-miR-1967, mmu-miR-7b-5p, mmu-miR-34a-5p, mmu-miR-665-3p, mmu-miR-759, mmu-miR-340-5p, mmu-miR-449b, mmu-miR-669c-3p, mmu-miR-31-5p, mmu-miR-346-5p, mmu-miR-351-5p, mmu-miR-5135, mmu-miR-129-2-3p, mmu-miR-125a-5p, mmu-miR-1199-5p, mmu-miR-34c-5p, mmu-miR-3082-5p, mmu-miR-1896, mmu-miR-466q
